Organism: Rattus norvegicus
Source: miEAA, GO Annotations indirect mature

microRNAs (1):
- rno-miR-1-3p

microRNA set: positive regulation of defense response to virus by host (GO:0002230)
